# mitochondrial L-ornithine transmembrane transport

Organism: Rattus norvegicus
Source: Gene Ontology annotations
Aspect: biological process
Evidence codes: IBA biological aspect of ancestor; IEA electronic annotation; ISO sequence orthology; ISS sequence or structural similarity

The process in which L-ornithine is transported across a mitochondrial membrane, into or out of the mitochondrion.

Genes annotated directly (4):
- Slc25a29 (solute carrier family 25 member 29): involved in, ISS; IBA; IEA; ISO
- Taf7 (TATA-box binding protein associated factor 7): involved in, IBA
- Slc25a2 (solute carrier family 25 member 2): involved in, IEA; ISO
- Slc25a15 (solute carrier family 25 member 15): involved in, IBA

Identifier: GO:1990575
Parent terms: is a L-ornithine transmembrane transport; is a mitochondrial transmembrane transport
